# mRNA export from nucleus (GO:0006406)

Organism: Mus musculus
Source: miEAA, GO Annotations indirect mature

microRNAs (92):
- mmu-let-7a-5p
- mmu-let-7b-5p
- mmu-let-7c-5p
- mmu-let-7d-5p
- mmu-let-7e-5p
- mmu-let-7f-5p
- mmu-let-7g-5p
- mmu-let-7i-5p
- mmu-miR-10a-5p
- mmu-miR-10b-5p
- mmu-miR-1192
- mmu-miR-1194
- mmu-miR-1195
- mmu-miR-1199-5p
- mmu-miR-124-3p
- mmu-miR-126a-5p
- mmu-miR-129-5p
- mmu-miR-1298-5p
- mmu-miR-135a-5p
- mmu-miR-135b-5p
- mmu-miR-139-5p
- mmu-miR-15a-5p
- mmu-miR-17-5p
- mmu-miR-185-5p
- mmu-miR-1894-5p
- mmu-miR-1896
- mmu-miR-190a-5p
- mmu-miR-1961
- mmu-miR-1964-5p
- mmu-miR-203-3p
- mmu-miR-298-5p
- mmu-miR-3060-3p
- mmu-miR-3066-5p
- mmu-miR-3068-5p
- mmu-miR-3070-2-3p
- mmu-miR-3070-3p
- mmu-miR-3071-5p
- mmu-miR-3082-5p
- mmu-miR-3083-5p
- mmu-miR-3089-5p
- mmu-miR-3097-3p
- mmu-miR-30e-5p
- mmu-miR-3105-5p
- mmu-miR-324-3p
- mmu-miR-329-3p
- mmu-miR-335-3p
- mmu-miR-339-5p
- mmu-miR-340-5p
- mmu-miR-342-5p
- mmu-miR-3473a
- mmu-miR-3473b
- mmu-miR-3473c
- mmu-miR-3473d
- mmu-miR-3474
- mmu-miR-362-3p
- mmu-miR-362-5p
- mmu-miR-363-5p
- mmu-miR-376c-3p
- mmu-miR-380-5p
- mmu-miR-425-5p
- mmu-miR-466f-3p
- mmu-miR-466i-3p
- mmu-miR-467f
- mmu-miR-494-3p
- mmu-miR-495-3p
- mmu-miR-501-5p
- mmu-miR-5110
- mmu-miR-5114
- mmu-miR-5119
- mmu-miR-5135
- mmu-miR-539-5p
- mmu-miR-590-3p
- mmu-miR-665-3p
- mmu-miR-668-3p
- mmu-miR-669b-5p
- mmu-miR-669n
- mmu-miR-671-5p
- mmu-miR-674-5p
- mmu-miR-692
- mmu-miR-706
- mmu-miR-709
- mmu-miR-713
- mmu-miR-717
- mmu-miR-760-5p
- mmu-miR-762
- mmu-miR-7a-5p
- mmu-miR-7b-5p
- mmu-miR-804
- mmu-miR-882
- mmu-miR-883b-5p
- mmu-miR-9-5p
- mmu-miR-98-5p
